microRNA set: RP11-689B22.2
Species: Homo sapiens
Database: miEAA, NPInter mature

microRNAs (2):
- hsa-miR-423-5p
- hsa-miR-3184-3p
